PMC8256817-pr0c00941 Si 008.xlsx-BUB1B-Unnamed 2 BUB1B
Homo sapiens, Enrichr library Rummagene kinases

Study: PMC8256817
Set type: gene sets mined from supplementary tables of open-access papers
Resource: https://rummagene.com/

Genes (195):
NAGPA, MLLT6, HNRNPK, ENO1, ESYT2, FARP1, CHERP, RPS27L, RAB9A, KRT2, DNTTIP1, ACOT9, RPL21, SYN1, RAB1A, TIMM44, KRT6B, H3C14, RPS2, VPS13C, GPX1, PRDX3, NSD1, RPS9, MPG,
ARG1, PPP1CC, PRR11, HSP90AA1, ASPM, RBPJ, KPRP, FAM133B, POLR1G, AKAP17A, KIFC1, MIDEAS, PRSS3P2, RPL36A, GALR3, NDUFA10, PRPS2, NOP16, BPTF, GAPDH, CWC25, HACL2, PRSS2, BDKRB2, H3C15,
DNTTIP2, INO80D, H3C13, TUBB4B, EMD, CDC20, PIP, RHOA, PTRH1, LTV1, SLC25A13, OSBPL6, PHRF1, CABIN1, EEF2, TIMM50, MCTP2, PRSS1, PGRMC1, AKAP17BP, CNP, OSBPL3, JUP, EIF4A1, PRSS3,
HNRNPH1, RIOK1, RCC2, ECE1, SSR4, CBX5, OTOF, KMT5B, CANX, HSPB1, AURKA, GNAS, VANGL1, DSC1, RAB11FIP5, BUB1B, PTRH2, PRKDC, ADAMTS1, EIF5B, LPL, GSS, ANKRD11, HIRA, HSP90AA4P,
COIL, AAAS, GTPBP4, RPS12, UQCRC1, ACACB, TPM1, CCDC88C, DDX56, H1-2, MAIP1, JUND, SLC16A1, PLK1, MTHFD1L, NSD3, RPL36, GADL1, RBM25, DDX60, TMCO1, ELOVL5, SLC16A3, DYNLL1, ANKRD17,
KRT6A, AUP1, FGF2, ZNF512B, TUBA1B, ARL8A, AGAP1, GNAL, HSPA2, RPL23, DDX50, S100A8, KRT6C, SORL1, FAM133A, CDCA2, DNAJC9, TRIM25, MPRIP, BUB3, RRP12, MRPL34, SUCLA2, VAPB, SEC63,
PRPF38B, ATAD5, KDM5A, DDX46, NFXL1, MED19, PHF6, CCDC59, DVL2, DSG1, CCDC47, CEBPZ, CHD4, MLLT10, HDAC1, UACA, ATP2A2, SREK1IP1, TMA16, RAB21, LMNA, DYNC2I1, KNL1, IARS2, NKTR,
ADNP, GANAB, ING5, ATP1A1, NUMA1, PDIA6, BRD9, NFRKB, NIFK, HMGXB4, TRIOBP, CREB3L2, ASPH, ARL6IP4, PPP2R2A, SUCLG1, RHOT1, ZNF106, UBN1, YY1
